# Alexander disease

Organism: Mus musculus
Source: Rat Genome Database disease ontology annotations
Evidence codes: IAGP association of genotype and phenotype; ISO sequence orthology

A leukodystrophy that is characterized by the destruction of white matter and the formation of Rosenthal fibers consisting of abnormal clumps of protein that accumulate in astrocytes.

Genes annotated directly (1):
- Gfap (glial fibrillary acidic protein): IAGP from MouseDO; ISO from OMIM; ISO from ClinVar PMID:11138011; 1 more

Identifier: DOID:4252
Synonyms: Alexander's disease; Alexanders disease; Alexanders Leukodystrophy; ALXDRD; Demyelinogenic Leukodystrophy; dysmyelinogenic leukodystrophy
Parent terms: is a autosomal dominant disease; is a leukodystrophy; is a Nervous System Heredodegenerative Disorders
